Organism: Rattus norvegicus
Source: Alliance of Genome Resources disease annotations
Evidence codes: IEA electronic annotation

Associated genes (1):
- Pex3 (peroxisomal biogenesis factor 3): implicated via orthology, IEA based on PEX3 (Hsa)

Disease: peroxisome biogenesis disorder 10B
A peroxisomal biogenesis disorder that is characterized by the overlapping phenotypes of neonatal adrenoleukodystrophy and infantile Refsum disease and that has material basis in compound heterozygous mutation in the PEX3 gene on chromosome 6q24.
Identifier: DOID:0081440
Synonyms: PBD10B
Parent terms: is a autosomal recessive disease; is a peroxisomal biogenesis disorder
